Organism: Homo sapiens
Source: miEAA, miRPathDB GO Cellular component mature

microRNAs (7):
hsa-miR-7110-3p, hsa-miR-1287-5p, hsa-miR-6845-3p, hsa-miR-663b, hsa-miR-582-3p, hsa-miR-7108-5p, hsa-miR-4444

microRNA set: neuron projection membrane
